microRNA set: response to cAMP (GO:0051591)
Species: Homo sapiens
Database: miEAA, GO Annotations indirect mature

microRNAs (46):
hsa-miR-1-3p hsa-miR-203b-3p hsa-miR-146a-5p hsa-miR-1908-5p hsa-miR-4693-5p hsa-miR-500a-5p hsa-miR-4479 hsa-miR-6787-5p hsa-miR-4697-5p hsa-miR-150-5p hsa-miR-34a-5p hsa-miR-1237-5p hsa-miR-203a-3p hsa-miR-5193 hsa-miR-6791-3p hsa-miR-155-5p hsa-miR-615-3p hsa-miR-6829-3p hsa-miR-140-5p hsa-miR-145-5p hsa-miR-605-5p hsa-miR-663a hsa-miR-6849-3p hsa-miR-8072 hsa-miR-7158-3p
hsa-miR-7853-5p hsa-miR-5009-3p hsa-miR-6847-5p hsa-miR-513b-3p hsa-miR-328-5p hsa-miR-3195 hsa-miR-653-5p hsa-miR-105-5p hsa-miR-4661-3p hsa-miR-660-3p hsa-miR-6749-3p hsa-miR-4469 hsa-miR-501-5p hsa-miR-1183 hsa-miR-6885-5p hsa-miR-223-3p hsa-miR-3960 hsa-miR-372-5p hsa-miR-4488 hsa-miR-7977 hsa-miR-450a-5p
